# hypothalamus (part 8 of 9)

Organism: Mus musculus
Source: Alliance of Genome Resources curated wild-type expression
Aspect: anatomical structure
Further genes annotated only to more specific terms: 372

Genes expressed here, continued:
- Cxxc4: (TS23, RNA in situ) PMID:21267068
- Arrb2 (arrestin, beta 2): (TS28, knock-in reporter) PMID:24194600
- Trim39: (TS28, knock-in reporter) PMID:24194600
- Lta4h: (TS22, RNA in situ) PMID:14681479
- Prune1: (TS28, RNA in situ) PMID:16602821; (TS22, RNA in situ) PMID:17033939; 2 more
- Lmbr1l: (TS28, knock-in reporter)
- Ppt1: (TS22, RNA in situ) PMID:14681479; (TS28, RNA in situ) PMID:10611498
- Klhl3: (TS28, knock-in reporter) PMID:24194600
- Baiap2: (TS28, RNA in situ) PMID:16602821; (TS23, RNA in situ) PMID:16602821
- Fam120b: (TS28, knock-in reporter) PMID:24194600
- Cpd: (TS22, RNA in situ) PMID:14681479
- Prkar2b: (TS23, RNA in situ) PMID:16602821; (TS28, RNA in situ) PMID:16602821
- Grin2a: (TS23, RNA in situ) PMID:16602821; (TS28, RNA in situ) PMID:16602821
- Lmo1 (LIM domain only 1): (TS21, RNA in situ) PMID:15618518; (TS21, RNA in situ) PMID:21525287; 2 more
- Mmp15: (TS22, RNA in situ) PMID:14681479
- Phf24: (TS28, RNA in situ) PMID:16602821; (TS23, RNA in situ) PMID:16602821; 1 more
- Nudt5: (TS28, knock-in reporter) PMID:24194600
- Pou6f1: (TS21, RNA in situ) PMID:15618518; (TS28, RNA in situ) PMID:16602821; 1 more
- Capn5: (TS28, knock-in reporter)
- Aff2: (TS23, RNA in situ) PMID:16602821; (TS28, RNA in situ) PMID:16602821
- Amigo1: (TS23, RNA in situ) PMID:16602821; (TS28, knock-in reporter) PMID:24194600; 1 more
- Tmem14a: (TS28, knock-in reporter) PMID:24194600
- Ryr1: (TS28, RNA in situ) PMID:10788707
- Ctsk: (TS28, RNA in situ) PMID:16602821; (TS23, RNA in situ) PMID:16602821
- Cbr1: (TS22, RNA in situ) PMID:14681479
- Pcp2 (Purkinje cell protein 2 (L7)): (TS23, RNA in situ) PMID:16602821; (TS28, RNA in situ) PMID:16602821
- Pecam1: (TS23, RNA in situ) PMID:16602821; (TS28, RNA in situ) PMID:16602821
- Prkce (protein kinase C, epsilon): (TS21, immunohistochemistry) PMID:23639204
- Pde5a: (TS22, RNA in situ) PMID:14681479
- Sf3b1 (splicing factor 3b, subunit 1): (TS27, RNA in situ) PMID:16033648
- Fgf1 (fibroblast growth factor 1): (TS28, RNA in situ) PMID:16602821; (TS23, RNA in situ) PMID:16602821
- Cpsf1: (TS27, RNA in situ) PMID:16033648
- Ophn1: (TS23, RNA in situ) PMID:16602821; (TS28, RNA in situ) PMID:16602821
- Stau1: (TS28, RNA in situ) PMID:16602821; (TS27, RNA in situ) PMID:16033648; 1 more
- Dnajc14: (TS28, knock-in reporter) PMID:24194600
- Mthfd1: (TS28, knock-in reporter) PMID:24194600
- Ednra: (TS28, knock-in reporter) PMID:24194600
- Supt6: (TS27, RNA in situ) PMID:16033648
- Wnt8b: (TS23, RNA in situ) PMID:21267068; (TS22, RNA in situ) PMID:14681479
- Galk2: (TS22, RNA in situ) PMID:14681479
- Adamts1: (TS22, RNA in situ) PMID:14681479
- Zbtb43: (TS28, knock-in reporter) PMID:24194600
- Hadha: (TS22, RNA in situ) PMID:14681479
- Dlst: (TS22, RNA in situ) PMID:14681479
- Cryab (crystallin, alpha B): (TS23, RNA in situ) PMID:16602821; (TS28, RNA in situ) PMID:16602821
- Lztr1: (TS22, RNA in situ) PMID:14681479
- Nr2f6: (TS23, RNA in situ) PMID:16602821; (TS28, RNA in situ) PMID:16602821; 1 more
- Acox1: (TS22, RNA in situ) PMID:14681479
- Zfpl1: (TS28, knock-in reporter) PMID:24194600
- Gpr12: (TS22, RNA in situ) PMID:12574419
- Cxcl1: (TS23, RNA in situ) PMID:16602821; (TS28, RNA in situ) PMID:16602821
- Eif3b: (TS27, RNA in situ) PMID:16033648
- Kif5b: (TS22, RNA in situ) PMID:14681479
- Bmp4: (TS22, RNA in situ) PMID:14681479; (TS23, RNA in situ) PMID:16602821; 1 more
- Dnajb3: (TS28, knock-in reporter) PMID:24194600
- Eif2b5: (TS28, RNA in situ) PMID:16602821; (TS23, RNA in situ) PMID:16602821
- Cdkn2b: (TS28, RNA in situ) PMID:16602821; (TS23, RNA in situ) PMID:16602821
- Col6a1: (TS22, RNA in situ) PMID:14681479
- Frzb: (TS23, RNA in situ) PMID:21267068; (TS22, RNA in situ) PMID:14681479
- Sufu: (TS28, RNA in situ) PMID:16602821; (TS23, RNA in situ) PMID:16602821
- Bicd2: (TS28, RNA in situ) PMID:16602821; (TS23, RNA in situ) PMID:16602821
- Mbd3: (TS28, RNA in situ) PMID:16602821; (TS23, RNA in situ) PMID:16602821
- Enpp1: (TS23, RNA in situ) PMID:16602821; (TS28, RNA in situ) PMID:16602821
- Cbln4 (cerebellin 4 precursor protein): (TS28, RNA in situ) PMID:16602821; (TS28, RNA in situ) PMID:16930405; 1 more
- Chn1: (TS23, RNA in situ) PMID:16602821; (TS28, RNA in situ) PMID:16602821; 1 more
- Elof1: (TS28, knock-in reporter) PMID:24194600
- Rara: (TS22, RNA in situ) PMID:14681479; (TS28, immunohistochemistry) PMID:8174226
- Flot1: (TS22, RNA in situ) PMID:14681479
- Nr1d1: (TS28, knock-in reporter) PMID:24194600; (TS27, RNA in situ) PMID:15618518
- Ppm1f: (TS28, knock-in reporter)
- Gjd2: (TS28, northern) PMID:11501764
- Prrx1: (TS21, RNA in situ) PMID:15618518; (TS22, RNA in situ) PMID:14681479
- Arf3: (TS28, western) PMID:38227057; (TS22, RNA in situ) PMID:14681479
- Fscn1 (fascin actin-bundling protein 1): (TS24, RNA in situ) PMID:15465486; (TS20, RNA in situ) PMID:15465486; 1 more
- Pitx3: (TS22, RNA in situ) PMID:14681479
- Kmt2e: (TS22, RNA in situ) PMID:14681479
- Fktn: (TS28, RNA in situ) PMID:16602821; (TS23, RNA in situ) PMID:16602821
- Serf2: (TS28, knock-in reporter) PMID:24194600
- Ciita: (TS28, RNA in situ) PMID:16602821; (TS23, RNA in situ) PMID:16602821
- Alms1: (TS23, RNA in situ) PMID:16602821; (TS28, RNA in situ) PMID:16602821
- Ago4 (argonaute RISC catalytic subunit 4): (TS27, RNA in situ) PMID:16033648
- Anapc13: (TS28, knock-in reporter) PMID:24194600
- Pde4d: (TS22, RNA in situ) PMID:14681479
- Plcl2: (TS22, RNA in situ) PMID:14681479
- Pabir2: (TS28, RNA in situ) PMID:16602821; (TS23, RNA in situ) PMID:16602821
- Zfp24: (TS25, RT-PCR) PMID:39924964; (TS24, RNA in situ) PMID:18096443; 4 more
- Slc20a1: (TS23, RNA in situ) PMID:21267068; (TS22, RNA in situ) PMID:14681479
- Nes: (TS20, immunohistochemistry) PMID:7956838; (TS25, RT-PCR) PMID:39924964; 4 more
- Eva1c: (TS22, RNA in situ) PMID:14681479
- Crls1: (TS22, RNA in situ) PMID:14681479
- Bmp3 (bone morphogenetic protein 3): (TS28, RNA in situ) PMID:16602821; (TS23, RNA in situ) PMID:16602821
- Aatf: (TS22, RNA in situ) PMID:14681479; (TS28, RNA in situ) PMID:16602821; 1 more
- Cacng6: (TS28, RNA in situ) PMID:16602821; (TS23, RNA in situ) PMID:16602821
- Drd4: (TS28, RNA in situ) PMID:16602821; (TS23, RNA in situ) PMID:16602821
- Bmp7: (TS23, RNA in situ) PMID:16602821; (TS28, RNA in situ) PMID:16602821
- Necab2: (TS21, RNA in situ) PMID:11641222
- Srek1: (TS27, RNA in situ) PMID:16033648
- Gna12: (TS28, RNA in situ) PMID:16602821; (TS23, RNA in situ) PMID:16602821
- Zfhx3: (TS21, RNA in situ) PMID:15618518; (TS21, RNA in situ) PMID:21525287; 4 more
- Plcb3: (TS22, RNA in situ) PMID:14681479
- Erc2: (TS28, RNA in situ) PMID:16602821; (TS23, RNA in situ) PMID:16602821
- Trim3: (TS28, knock-in reporter) PMID:24194600
- Ttc3: (TS22, RNA in situ) PMID:14681479
- Ift43: (TS28, knock-in reporter) PMID:24194600
- Ckap4: (TS28, knock-in reporter) PMID:24194600
- Qrfprl: (TS22, RNA in situ) PMID:14681479
- Tgs1: (TS27, RNA in situ) PMID:16033648
- Sp4: (TS20, RNA in situ) PMID:8660867
- Acap1: (TS28, knock-in reporter) PMID:24194600
- Irs4: (TS28, RT-PCR) PMID:15870395
- Steap2: (TS28, knock-in reporter) PMID:24194600
- Dnajc7: (TS28, knock-in reporter) PMID:24194600
- Arfgef3: (TS28, RNA in situ) PMID:16602821; (TS23, RNA in situ) PMID:16602821
- Aifm2 (apoptosis-inducing factor, mitochondrion-associated 2): (TS28, RNA in situ) PMID:16602821; (TS23, RNA in situ) PMID:16602821
- Pdgfa: (TS28, RNA in situ) PMID:1986867
- Nr2c2: (TS28, knock-in reporter) PMID:24194600; (TS21, RNA in situ) PMID:15618518
- Dclk1: (TS28, RNA in situ) PMID:16602821; (TS23, RNA in situ) PMID:16602821; 1 more
- Six5: (TS21, RNA in situ) PMID:15618518
- Mrpl15 (mitochondrial ribosomal protein L15): (TS28, RNA in situ) PMID:16602821; (TS23, RNA in situ) PMID:16602821
- Gosr2: (TS28, knock-in reporter) PMID:24194600
- Meg3: (TS24, RNA in situ) PMID:16356785; (TS28, RNA in situ) PMID:16356785; 1 more
- Kif11: (TS22, RNA in situ) PMID:14681479
- Lrrc3: (TS22, RNA in situ) PMID:14681479
- Tmem33: (TS28, RNA in situ) PMID:16602821; (TS23, RNA in situ) PMID:16602821
- Camk1d: (TS26, RNA in situ) PMID:17056143; (TS28, RNA in situ) PMID:17056143
- Grcc10: (TS28, knock-in reporter) PMID:24194600
- Cnr2: (TS23, RNA in situ) PMID:16602821; (TS28, RNA in situ) PMID:16602821
- Optn: (TS22, RNA in situ) PMID:17953485; (TS22, RNA in situ) PMID:14681479
- Grn: (TS28, knock-in reporter) PMID:20737593; (TS28, immunohistochemistry) PMID:20737593
- Cadps: (TS23, RNA in situ) PMID:16602821; (TS28, RNA in situ) PMID:16602821; 1 more
- Malat1: (TS28, RNA in situ) PMID:16602821; (TS28, RNA in situ) PMID:22718948; 1 more
- Capn7: (TS28, knock-in reporter)
- Ampd2: (TS28, knock-in reporter) PMID:24194600
- Col18a1: (TS22, RNA in situ) PMID:14681479; (TS28, knock-in reporter) PMID:24194600
- Foxo4: (TS23, RNA in situ) PMID:16602821; (TS21, RNA in situ) PMID:15618518; 1 more
- Nfil3: (TS28, RNA in situ) PMID:16602821; (TS23, RNA in situ) PMID:16602821
- Npvf: (TS23, RNA in situ) PMID:21267068
- Rbl2: (TS28, knock-in reporter) PMID:24194600
- Htr1b: (TS28, knock-in reporter) PMID:24194600; (TS22, RNA in situ) PMID:16824687; 4 more
- Map2k2: (TS22, RNA in situ) PMID:14681479
- Dnajc5g: (TS28, knock-in reporter) PMID:24194600
- Hoxd3: (TS21, RNA in situ) PMID:21525287; (TS21, RNA in situ) PMID:15618518
- Abcd2: (TS22, RNA in situ) PMID:14681479
- Btbd18: (TS28, RT-PCR) PMID:28292424
- Sema4a: (TS28, RNA in situ) PMID:16602821; (TS23, RNA in situ) PMID:16602821
- Pcx: (TS28, knock-in reporter) PMID:24194600; (TS22, RNA in situ) PMID:14681479
- Sox11: (TS28, RNA in situ) PMID:16602821; (TS23, RNA in situ) PMID:16602821; 1 more
- Efna2: (TS28, RNA in situ) PMID:16602821; (TS23, RNA in situ) PMID:16602821; 1 more
- Chn2: (TS28, RNA in situ) PMID:16602821; (TS23, RNA in situ) PMID:16602821
- Nfia: (TS22, RNA in situ) PMID:14681479; (TS21, RNA in situ) PMID:15618518; 2 more
- Dcc: (TS23, RNA in situ) PMID:16602821; (TS23, RNA in situ) PMID:9441666; 4 more
- Cflar: (TS28, RNA in situ) PMID:16602821; (TS23, RNA in situ) PMID:16602821
- Fbxw2: (TS28, RNA in situ) PMID:16602821; (TS23, RNA in situ) PMID:16602821
- Grm7: (TS28, knock-in reporter)
- Iars2: (TS22, RNA in situ) PMID:14681479
- Setbp1: (TS28, RNA in situ) PMID:16602821; (TS23, RNA in situ) PMID:16602821
- Slc31a1: (TS22, RNA in situ) PMID:14681479
- Dmbt1: (TS23, RNA in situ) PMID:16602821; (TS28, RNA in situ) PMID:16602821
- Dmtf1 (cyclin D binding myb like transcription factor 1): (TS23, RNA in situ) PMID:16602821; (TS28, RNA in situ) PMID:16602821
- Mogs: (TS28, knock-in reporter) PMID:24194600
- Elk4: (TS23, RNA in situ) PMID:16602821; (TS28, RNA in situ) PMID:16602821
- Foxd4: (TS21, RNA in situ) PMID:15618518
- Pdpn: (TS23, RNA in situ) PMID:16602821; (TS28, RNA in situ) PMID:16602821
- Vamp2: (TS23, RNA in situ) PMID:16602821; (TS22, RNA in situ) PMID:14681479; 1 more
- Gdi2: (TS22, RNA in situ) PMID:14681479
- Satb1 (special AT-rich sequence binding protein 1): (TS28, knock-in reporter) PMID:24194600; (TS22, RNA in situ) PMID:14681479
- Dtnbp1: (TS23, RNA in situ) PMID:16602821; (TS28, RNA in situ) PMID:16602821
- Zfp524: (TS21, RNA in situ) PMID:15618518
- Mapkap1: (TS28, knock-in reporter) PMID:24194600
- Htr5b: (TS23, RNA in situ) PMID:16602821; (TS28, RNA in situ) PMID:16602821
- Adarb1: (TS23, RNA in situ) PMID:16602821; (TS28, RNA in situ) PMID:16602821
- Zfp322a: (TS23, RNA in situ) PMID:16602821; (TS28, RNA in situ) PMID:16602821
- Pelp1: (TS25, RT-PCR) PMID:15846512; (TS23, RT-PCR) PMID:15846512; 2 more
- Pou3f1: (TS21, RNA in situ) PMID:21525287; (TS21, RNA in situ) PMID:15618518; 2 more
- Slc25a3: (TS22, RNA in situ) PMID:14681479
- Ccl7: (TS23, RNA in situ) PMID:16602821; (TS28, RNA in situ) PMID:16602821
- Eci2: (TS22, RNA in situ) PMID:14681479
- Col20a1: (TS28, RNA in situ) PMID:16602821; (TS23, RNA in situ) PMID:16602821
- Lrp5: (TS22, RNA in situ) PMID:17953485; (TS22, RNA in situ) PMID:14681479
- Ppp1r14b: (TS21, RNA in situ) PMID:15618518
- Ccl5: (TS23, RNA in situ) PMID:16602821; (TS28, RNA in situ) PMID:16602821
- Mir7-2: (TS20, RNA in situ) PMID:30578296; (TS22, RNA in situ) PMID:30578296; 2 more
- Lhx3: (TS23, RNA in situ) PMID:16602821; (TS28, RNA in situ) PMID:16602821; 1 more
- Evx2: (TS21, RNA in situ) PMID:15618518; (TS28, RNA in situ) PMID:16602821; 1 more
- Dusp18 (dual specificity phosphatase 18): (TS23, RNA in situ) PMID:16602821; (TS28, RNA in situ) PMID:16602821
- St6gal1: (TS22, RNA in situ) PMID:14681479
- Sfswap: (TS23, RNA in situ) PMID:16602821; (TS28, RNA in situ) PMID:16602821
- Glud1: (TS28, RNA in situ) PMID:16602821; (TS23, RNA in situ) PMID:16602821; 1 more
- Ppm1n: (TS28, RNA in situ) PMID:16602821; (TS23, RNA in situ) PMID:16602821
- Hnrnpab: (TS28, RNA in situ) PMID:16602821; (TS23, RNA in situ) PMID:16602821; 1 more
- Numbl (numb-like): (TS28, RNA in situ) PMID:16602821; (TS23, RNA in situ) PMID:16602821
- Pdxk: (TS22, RNA in situ) PMID:14681479
- Hprt1: (TS23, RNA in situ) PMID:16602821; (TS28, RNA in situ) PMID:16602821
- Zmynd15: (TS23, RNA in situ) PMID:16602821; (TS28, RNA in situ) PMID:16602821
- Celsr2: (TS28, knock-in reporter)
- Trpm7: (TS28, knock-in reporter) PMID:24194600
- Gpr183: (TS28, RNA in situ) PMID:16602821; (TS23, RNA in situ) PMID:16602821; 1 more
- Cyp4f13: (TS22, RNA in situ) PMID:14681479
- Spast: (TS22, RNA in situ) PMID:14681479
- Hspa12a: (TS28, RNA in situ) PMID:16602821; (TS23, RNA in situ) PMID:16602821
- Dock3: (TS28, RNA in situ) PMID:16602821; (TS23, RNA in situ) PMID:16602821
- Cds2: (TS23, RNA in situ) PMID:16602821; (TS28, RNA in situ) PMID:16023307; 1 more
- Lrfn2 (leucine rich repeat and fibronectin type III domain containing 2): (TS28, RNA in situ) PMID:16602821; (TS23, RNA in situ) PMID:16602821
- Pycr2: (TS22, RNA in situ) PMID:14681479
- Csad: (TS27, RNA in situ) PMID:16033648
- Chtf18: (TS28, knock-in reporter) PMID:24194600
- Gadd45g: (TS22, RNA in situ) PMID:14681479
- Cdnf: (TS28, RT-PCR) PMID:17611540
- Sox9: (TS22, RNA in situ) PMID:14681479; (TS27, RNA in situ) PMID:15618518; 3 more
- Synj1: (TS22, RNA in situ) PMID:14681479
- Gys1: (TS22, RNA in situ) PMID:14681479
- Gpr19: (TS28, knock-in reporter)
- Prnp: (TS28, RNA in situ) PMID:16602821; (TS23, RNA in situ) PMID:16602821
- Flt4: (TS23, RNA in situ) PMID:16602821; (TS28, RNA in situ) PMID:16602821
- BC031181: (TS28, RNA in situ) PMID:16602821; (TS23, RNA in situ) PMID:16602821
- Vat1l: (TS23, RNA in situ) PMID:16602821; (TS28, RNA in situ) PMID:16602821
- Afg2a: (TS28, knock-in reporter) PMID:24194600
- Gpr158: (TS23, RNA in situ) PMID:16602821; (TS28, RNA in situ) PMID:16602821
- Mageh1: (TS22, RNA in situ) PMID:14681479
- Tgfbi: (TS23, RNA in situ) PMID:16602821; (TS28, RNA in situ) PMID:16602821
- Akt1: (TS23, RNA in situ) PMID:16602821; (TS28, RNA in situ) PMID:16602821
- Smarcd1: (TS21, RNA in situ) PMID:15618518; (TS27, RNA in situ) PMID:15618518
- Cdh6: (TS28, RNA in situ) PMID:16602821; (TS22, RNA in situ) PMID:14681479; 1 more
- Isca1: (TS28, knock-in reporter) PMID:24194600
- Srpk1: (TS22, RNA in situ) PMID:14681479
- Xpo4: (TS28, RNA in situ) PMID:16602821; (TS23, RNA in situ) PMID:16602821
- Bcl11b (B cell leukemia/lymphoma 11B): (TS21, RNA in situ) PMID:15618518; (TS23, RNA in situ) PMID:16602821
- Esco2: (TS22, RNA in situ) PMID:14681479
- Lhpp (phospholysine phosphohistidine inorganic pyrophosphate phosphatase): (TS28, western) PMID:36460727
- Cbs: (TS22, RNA in situ) PMID:14681479
- Umad1: (TS23, RNA in situ) PMID:16602821; (TS28, RNA in situ) PMID:16602821
- Nisch: (TS28, RNA in situ) PMID:16602821; (TS23, RNA in situ) PMID:16602821; 1 more
- Tmco6: (TS28, knock-in reporter) PMID:24194600
- Mif: (TS28, RNA in situ) PMID:16602821; (TS22, RNA in situ) PMID:14681479; 1 more
- Fgf13: (TS22, RNA in situ) PMID:14681479
- Spint2: (TS28, RT-PCR) PMID:20152175
- Ryr2 (ryanodine receptor 2, cardiac): (TS28, RNA in situ) PMID:10788707; (TS28, knock-in reporter) PMID:24194600
- Nkx6-1: (TS21, RNA in situ) PMID:15618518
- Sdcbp (syndecan binding protein): (TS23, RNA in situ) PMID:16602821; (TS28, RNA in situ) PMID:16602821
- Stx4a: (TS23, RNA in situ) PMID:16602821; (TS28, RNA in situ) PMID:16602821
- Ltk: (TS23, RNA in situ) PMID:37291945
- Nr2f1: (TS28, knock-in reporter) PMID:24194600; (TS21, RNA in situ) PMID:15618518; 1 more
- Rsrp1: (TS23, RNA in situ) PMID:16602821; (TS28, RNA in situ) PMID:16602821
- Angpt2: (TS23, RNA in situ) PMID:16602821; (TS28, RNA in situ) PMID:16602821
- Klf13: (TS22, RNA in situ) PMID:14681479
- Adgrb2: (TS28, knock-in reporter) PMID:24194600; (TS28, knock-in reporter)
- Myt1l: (TS20, RNA in situ) PMID:24214099; (TS28, RNA in situ) PMID:16602821; 3 more
- Fth1: (TS23, RNA in situ) PMID:16602821; (TS22, RNA in situ) PMID:14681479; 1 more
- Sfxn5: (TS28, knock-in reporter) PMID:24194600
- Crnkl1: (TS27, RNA in situ) PMID:16033648
- Serpinf1: (TS23, RNA in situ) PMID:16602821; (TS28, RNA in situ) PMID:16602821
- Srrm3: (TS28, RT-PCR) PMID:30995482; (TS28, RNA in situ) PMID:30995482
- Klf7: (TS21, RNA in situ) PMID:15618518; (TS28, knock-in reporter) PMID:24194600
- Ccn3 (cellular communication network factor 3): (TS28, RNA in situ) PMID:16602821; (TS23, RNA in situ) PMID:16602821
- Grk2: (TS28, RNA in situ) PMID:16602821; (TS23, RNA in situ) PMID:16602821
- Septin1: (TS28, western) PMID:32146512
- Tpp1: (TS28, immunohistochemistry) PMID:25303899; (TS23, RNA in situ) PMID:16602821; 2 more
- Per1: (TS23, RNA in situ) PMID:16602821; (TS28, RNA in situ) PMID:16602821; 1 more
- Crb3: (TS23, RNA in situ) PMID:16602821; (TS28, RNA in situ) PMID:16602821
- Exosc6: (TS23, RNA in situ) PMID:16602821; (TS28, RNA in situ) PMID:16602821
- Pfkp: (TS22, RNA in situ) PMID:14681479; (TS22, RNA in situ) PMID:17626619
- Cul5: (TS22, knock-in reporter) PMID:30269386; (TS28, knock-in reporter) PMID:30269386
- Gata6: (TS23, RNA in situ) PMID:16602821; (TS28, RNA in situ) PMID:16602821
- Mycl: (TS21, RNA in situ) PMID:15618518; (TS27, RNA in situ) PMID:15618518; 1 more
- Ptprz1: (TS23, RNA in situ) PMID:16602821; (TS28, RT-PCR) PMID:15870395; 1 more
- Dvl2: (TS25, RNA in situ) PMID:16487141; (TS28, RNA in situ) PMID:16602821; 2 more
- Caln1 (calneuron 1): (TS23, RNA in situ) PMID:16602821; (TS28, RNA in situ) PMID:16602821
- Cdh12: (TS24, RNA in situ) PMID:20723620; (TS28, RNA in situ) PMID:20723620; 1 more
- Prune2: (TS22, RNA in situ) PMID:14681479
- Ylpm1: (TS28, knock-in reporter) PMID:24194600
- Cnn2: (TS23, RNA in situ) PMID:16602821; (TS28, RNA in situ) PMID:16602821
- Tbata: (TS28, RNA in situ) PMID:16602821; (TS23, RNA in situ) PMID:16602821
- Nfe2l1: (TS27, RNA in situ) PMID:15618518
- Heg1: (TS28, knock-in reporter) PMID:24194600
- Nckipsd (NCK interacting protein with SH3 domain): (TS23, RNA in situ) PMID:16602821; (TS28, RNA in situ) PMID:16602821
- Pla2r1: (TS23, RNA in situ) PMID:16602821; (TS28, RNA in situ) PMID:16602821
- Nt5m: (TS22, RNA in situ) PMID:14681479
- Epha5: (TS25, RNA in situ) PMID:9221918; (TS28, knock-in reporter) PMID:19326470; 7 more
- Rab40c: (TS28, knock-in reporter) PMID:24194600
- Ndufb11: (TS23, RNA in situ) PMID:16602821; (TS28, RNA in situ) PMID:16602821
- Bnip3: (TS28, RNA in situ) PMID:16602821; (TS23, RNA in situ) PMID:16602821
- Sema4f: (TS28, RNA in situ) PMID:21945643; (TS28, immunohistochemistry) PMID:21945643; 3 more
- Cbx1: (TS22, RNA in situ) PMID:14681479
- Fus: (TS27, RNA in situ) PMID:16033648; (TS28, western) PMID:28453628
- Rheb: (TS23, RNA in situ) PMID:16602821; (TS28, RNA in situ) PMID:16602821
- Mycn: (TS28, RNA in situ) PMID:16602821; (TS23, RNA in situ) PMID:16602821
- Bag3: (TS28, knock-in reporter) PMID:24194600
- P2rx4: (TS23, RNA in situ) PMID:16602821; (TS28, RNA in situ) PMID:16602821
- Plxnc1: (TS22, RNA in situ) PMID:14681479; (TS22, RNA in situ) PMID:18617019; 8 more
- Oprd1: (TS21, RNA in situ) PMID:9502813
- Pon2: (TS28, knock-in reporter) PMID:24194600
- Ppox: (TS22, RNA in situ) PMID:14681479
- Psmb1 (proteasome (prosome, macropain) subunit, beta type 1): (TS28, RNA in situ) PMID:16602821; (TS23, RNA in situ) PMID:16602821
- Ckm (creatine kinase, muscle): (TS22, RNA in situ) PMID:14681479
- Parp9: (TS25, RNA in situ) PMID:18069692; (TS28, RNA in situ) PMID:16602821; 4 more
- Vwc2l: (TS28, RNA in situ) PMID:19852960
- Calcb: (TS22, RNA in situ) PMID:14681479
- Zfp773: (TS21, RNA in situ) PMID:15618518
- Psen1: (TS28, knock-in reporter) PMID:24194600; (TS23, RNA in situ) PMID:16602821; 1 more
- Gjc3: (TS28, northern) PMID:11501764
- Polr1a (polymerase (RNA) I polypeptide A): (TS28, knock-in reporter) PMID:24194600
- Os9: (TS22, RNA in situ) PMID:14681479
- Unc13c: (TS20, RNA in situ) PMID:16860307
- Syt10: (TS22, RNA in situ) PMID:14681479
- Ccdc163: (TS28, RNA in situ) PMID:16602821; (TS23, RNA in situ) PMID:16602821
- Adra2b: (TS23, RNA in situ) PMID:16602821; (TS28, RNA in situ) PMID:16602821
- Gpr173: (TS28, RT-PCR) PMID:23321696
- Kif5a: (TS23, RNA in situ) PMID:16602821; (TS22, RNA in situ) PMID:14681479; 1 more
- Tbc1d17 (TBC1 domain family, member 17): (TS28, RNA in situ) PMID:16602821; (TS23, RNA in situ) PMID:16602821
- Runx2 (runt related transcription factor 2): (TS28, RT-PCR) PMID:19121369
- Rcan1: (TS28, RNA in situ) PMID:11231093; (TS27, RNA in situ) PMID:11231093; 4 more
- Tcea1: (TS27, RNA in situ) PMID:15618518
- Trappc10: (TS22, RNA in situ) PMID:14681479
- Fkbp3: (TS22, RNA in situ) PMID:14681479
- Neil3: (TS26, RT-PCR) PMID:19426544; (TS28, RT-PCR) PMID:19426544
- Insm2 (insulinoma-associated 2): (TS23, RNA in situ) PMID:16602821; (TS28, RNA in situ) PMID:16602821
- Rbm14: (TS27, RNA in situ) PMID:16033648
- Htr7: (TS28, knock-in reporter) PMID:24194600; (TS28, knock-in reporter)
- Rnf186: (TS28, knock-in reporter) PMID:24194600
- Tfpi: (TS28, RNA in situ) PMID:16602821; (TS23, RNA in situ) PMID:16602821
- Azi2: (TS28, RNA in situ) PMID:16602821; (TS23, RNA in situ) PMID:16602821
- Pibf1: (TS28, knock-in reporter) PMID:24194600
- Cyb5r3: (TS28, knock-in reporter) PMID:24194600
- Nkd1 (naked cuticle 1): (TS23, RNA in situ) PMID:16602821; (TS23, RNA in situ) PMID:21267068; 1 more
- Timm22: (TS28, knock-in reporter) PMID:24194600
- Zfp689: (TS28, knock-in reporter) PMID:24194600
- Shisa2: (TS20, RNA in situ) PMID:17481602
- Galnt18: (TS22, RNA in situ) PMID:14681479
- Oat: (TS22, RNA in situ) PMID:14681479
- Hmg20a (high mobility group 20A): (TS21, RNA in situ) PMID:15618518; (TS27, RNA in situ) PMID:15618518
- Herc3: (TS28, RNA in situ) PMID:16602821; (TS23, RNA in situ) PMID:16602821
- Dpm2: (TS28, knock-in reporter) PMID:24194600
- Cyp26b1: (TS22, RNA in situ) PMID:14681479
- Dcx: (TS28, RNA in situ) PMID:16602821; (TS21, immunohistochemistry) PMID:18231966; 1 more
- Nkd2: (TS28, RNA in situ) PMID:16602821; (TS23, RNA in situ) PMID:16602821
- Mast2: (TS28, RNA in situ) PMID:16602821; (TS23, RNA in situ) PMID:16602821
- Chst3: (TS28, knock-in reporter)
- Abcg1: (TS22, RNA in situ) PMID:14681479
- Slitrk2: (TS23, RNA in situ) PMID:16602821; (TS28, RNA in situ) PMID:16602821; 1 more
- Stk32c: (TS28, knock-in reporter) PMID:24194600
- Mrps25: (TS28, knock-in reporter) PMID:24194600
- Rtn4r: (TS28, RNA in situ) PMID:14664809
- Chat: (TS22, RNA in situ) PMID:14681479; (TS23, RNA in situ) PMID:16602821; 1 more
- Pabpc6: (TS27, RNA in situ) PMID:16033648
- Atrx: (TS21, RNA in situ) PMID:7874112
- Zcchc10: (TS27, RNA in situ) PMID:16033648
- mt-Nd5: (TS28, RNA in situ) PMID:16602821; (TS23, RNA in situ) PMID:16602821
- Dlx6: (TS23, RNA in situ) PMID:16602821; (TS28, RNA in situ) PMID:16602821; 4 more
- Fmc1: (TS28, knock-in reporter) PMID:24194600
- Cttn: (TS28, knock-in reporter) PMID:24194600
- Ube2o: (TS28, knock-in reporter) PMID:24194600
- Adarb2: (TS27, RNA in situ) PMID:16033648; (TS22, RNA in situ) PMID:14681479
- Tmem151b: (TS28, knock-in reporter) PMID:24194600
- Gpld1 (glycosylphosphatidylinositol specific phospholipase D1): (TS22, RNA in situ) PMID:14681479
- Ache: (TS22, RNA in situ) PMID:14681479; (TS22, RNA in situ) PMID:34321999
- Tbk1: (TS22, RNA in situ) PMID:14681479
- Ntrk1: (TS25, RT-PCR) PMID:39924964; (TS28, RNA in situ) PMID:16602821
- Flt1: (TS23, RNA in situ) PMID:16602821; (TS28, RNA in situ) PMID:16602821
- Drd3: (TS23, RNA in situ) PMID:16602821; (TS28, RNA in situ) PMID:16602821
- Pak1 (p21 (RAC1) activated kinase 1): (TS23, RNA in situ) PMID:16602821; (TS28, RNA in situ) PMID:16602821; 2 more
- Mgst1: (TS22, RNA in situ) PMID:14681479
- Ap3d1: (TS23, RNA in situ) PMID:16602821; (TS28, RNA in situ) PMID:16602821
- Pcsk1: (TS22, RNA in situ) PMID:14681479
- Adar: (TS23, RNA in situ) PMID:16602821; (TS27, RNA in situ) PMID:16033648; 3 more
- Arhgap11a: (TS22, RNA in situ) PMID:14681479
- Mbd4: (TS23, RNA in situ) PMID:16602821; (TS28, RNA in situ) PMID:16602821
- Wnt8a: (TS23, RNA in situ) PMID:21267068; (TS22, RNA in situ) PMID:14681479
- Rev3l: (TS22, RNA in situ) PMID:26068067; (TS22, RNA in situ) PMID:14681479; 1 more
- Ca12 (carbonic anhydrase 12): (TS28, RNA in situ) PMID:16602821
- Vps26b: (TS21, RNA in situ) PMID:15618518; (TS27, RNA in situ) PMID:15618518
- Lpp: (TS28, knock-in reporter) PMID:24194600
- Sgms2: (TS28, RT-PCR) PMID:31202927
- Cnmd: (TS28, RNA in situ) PMID:16602821; (TS23, RNA in situ) PMID:16602821
- Cerk: (TS22, RNA in situ) PMID:14681479
- Neurl2: (TS28, knock-in reporter) PMID:24194600
- Fgfrl1: (TS28, RNA in situ) PMID:16602821; (TS23, RNA in situ) PMID:16602821
- Lamc1: (TS23, RNA in situ) PMID:16602821; (TS22, RNA in situ) PMID:14681479; 1 more
- Dip2b: (TS28, RNA in situ) PMID:16602821; (TS23, RNA in situ) PMID:16602821
- Ankfy1: (TS21, RNA in situ) PMID:15618518; (TS27, RNA in situ) PMID:15618518
- Spint1: (TS28, RT-PCR) PMID:20152175
- Dppa3: (TS23, RNA in situ) PMID:16602821; (TS28, RNA in situ) PMID:16602821
- Cnot1: (TS28, RNA in situ) PMID:16602821; (TS23, RNA in situ) PMID:16602821; 1 more
- Rfx7: (TS28, knock-in reporter) PMID:24194600; (TS22, RNA in situ) PMID:14681479
- Eomes: (TS28, RNA in situ) PMID:16602821; (TS28, knock-in reporter) PMID:24194600; 3 more
- Cacng4: (TS28, knock-in reporter)
- Cdk6: (TS23, RNA in situ) PMID:16602821; (TS28, RNA in situ) PMID:16602821
- Id3 (inhibitor of DNA binding 3): (TS21, RNA in situ) PMID:15618518; (TS27, RNA in situ) PMID:15618518
- Ephb2: (TS22, RNA in situ) PMID:14681479; (TS28, RNA in situ) PMID:16602821; 1 more
- Atg3: (TS28, RNA in situ) PMID:16602821; (TS28, knock-in reporter) PMID:24194600; 1 more
- Syt4: (TS22, RNA in situ) PMID:14681479
- Tent4a: (TS28, knock-in reporter) PMID:24194600
- Agbl1: (TS23, RNA in situ) PMID:16602821; (TS28, RNA in situ) PMID:16602821
- Nuf2: (TS22, RNA in situ) PMID:14681479
- Adgre5: (TS28, knock-in reporter)
- Gpr119: (TS28, RT-PCR) PMID:23321696
- Wdr13: (TS28, RNA in situ) PMID:16602821; (TS23, RNA in situ) PMID:16602821
- Acot2: (TS22, RNA in situ) PMID:14681479
- Gch1: (TS22, RNA in situ) PMID:14681479
- Agtr1a (angiotensin II receptor, type 1a): (TS23, RNA in situ) PMID:16602821; (TS28, RNA in situ) PMID:16602821
- Mex3a: (TS27, RNA in situ) PMID:16033648
- Cited2: (TS27, RNA in situ) PMID:15618518; (TS21, RNA in situ) PMID:15618518; 1 more
- Gpr50: (TS28, immunohistochemistry) PMID:22860215; (TS22, RNA in situ) PMID:20436479; 2 more
- Lrig2: (TS23, RNA in situ) PMID:16602821; (TS28, RNA in situ) PMID:16602821
- Hsf4: (TS28, knock-in reporter) PMID:24194600
- Dcps: (TS28, knock-in reporter) PMID:24194600
- Igfbpl1: (TS24, RNA in situ) PMID:17175204; (TS20, RNA in situ) PMID:17175204; 3 more
- Smu1 (smu-1 suppressor of mec-8 and unc-52 homolog (C. elegans)): (TS23, RNA in situ) PMID:16602821; (TS28, RNA in situ) PMID:16602821
- Ctsd: (TS23, RNA in situ) PMID:16602821; (TS28, RNA in situ) PMID:16602821
- Ceacam1: (TS28, RNA in situ) PMID:16602821; (TS23, RNA in situ) PMID:16602821
- Ca15: (TS22, RNA in situ) PMID:14681479
- Bdnf: (TS28, RNA in situ) PMID:16602821; (TS22, RNA in situ) PMID:14681479; 2 more
- Tbkbp1: (TS28, knock-in reporter) PMID:24194600
- Slc6a9: (TS28, knock-in reporter); (TS28, RNA in situ) PMID:16602821; 1 more
- Gfod2: (TS28, knock-in reporter) PMID:24194600
- Chd8: (TS28, western) PMID:27602517; (TS20, RNA in situ) PMID:30277262; 2 more

Identifier: EMAPA:17536
Parent terms: part of diencephalon
Child terms with annotated genes: hypothalamus mantle layer (408); hypothalamus marginal layer (3); hypothalamus ventricular layer (465); hypothalamic nucleus (192); hypothalamus lateral zone (43); hypothalamus medial zone (151); hypothalamus periventricular zone (135); hypothalamus vascular element (1); hypothalamus subventricular zone (4); preoptic area (129); hypothalamus periventricular region (9); mammillary area (86)
